Organism: Bos taurus
Source: Gene Ontology annotations
Aspect: biological process
Evidence codes: IEA electronic annotation; ISS sequence or structural similarity

Genes annotated directly (4):
- ANXA1 (annexin A1): involved in, IEA; ISS
- ASCL2 (achaete-scute family bHLH transcription factor 2): involved in, IEA
- BCL6 (BCL6 transcription repressor): involved in, ISS PMID:12594267
- SOCS5 (suppressor of cytokine signaling 5): involved in, IEA

GO term: negative regulation of T-helper 2 cell differentiation
Any process that stops, prevents, or reduces the frequency, rate or extent of T-helper 2 cell differentiation.
Identifier: GO:0045629
Synonyms: down regulation of T-helper 2 cell differentiation; down-regulation of T-helper 2 cell differentiation; downregulation of T-helper 2 cell differentiation
Parent terms: is a negative regulation of immune effector process; is a negative regulation of type 2 immune response; is a negative regulation of T-helper cell differentiation; is a regulation of T-helper 2 cell differentiation
Regulates: negatively regulates T-helper 2 cell differentiation
